Organism: Mus musculus
Source: Alliance of Genome Resources disease annotations
Evidence codes: IEA electronic annotation

Associated genes (114):
- Klrc1 (killer cell lectin-like receptor subfamily C, member 1): marker via orthology, IEA based on KLRC1 (Hsa)
- Klrk1 (killer cell lectin-like receptor subfamily K, member 1): implicated via orthology, IEA based on KLRK1 (Hsa)
- Cd1d1 (CD1d1 antigen): marker via orthology, IEA based on CD1D (Hsa)
- Il2rb (interleukin 2 receptor, beta chain): marker via orthology, IEA based on IL2RB (Hsa)
- Ifna14 (interferon alpha 14): implicated via orthology, IEA based on IFNA2 (Hsa)
- Mir146 (microRNA 146): marker via orthology, IEA based on MIR146A (Hsa)
- Cd68 (CD68 antigen): marker via orthology, IEA based on CD68 (Hsa)
- Plau (plasminogen activator, urokinase): marker via orthology, IEA based on PLAU (Hsa)
- Mbl2 (mannose-binding lectin (protein C) 2): implicated via orthology, IEA based on MBL2 (Hsa)
- Tlr3 (toll-like receptor 3): implicated via orthology, IEA based on TLR3 (Hsa)
- Tnfsf13b (tumor necrosis factor (ligand) superfamily, member 13b): marker via orthology, IEA based on TNFSF13B (Hsa)
- Il1rl1 (interleukin 1 receptor-like 1): marker via orthology, IEA based on IL1RL1 (Hsa)
- Ugt1a1 (UDP glucuronosyltransferase 1 family, polypeptide A1): implicated via orthology, IEA based on UGT1A1 (Hsa)
- Tlr4 (toll-like receptor 4): marker via orthology, IEA based on TLR4 (Hsa)
- Eftud2 (elongation factor Tu GTP binding domain containing 2): implicated via orthology, IEA based on EFTUD2 (Hsa)
- Lepr (leptin receptor): marker via orthology, IEA based on LEPR (Hsa)
- Il12a (interleukin 12a): marker via orthology, IEA based on IL12A (Hsa)
- Ifnl2 (interferon lambda 2): marker via orthology, IEA based on IFNL1 (Hsa)
- Ccl2 (C-C motif chemokine ligand 2): marker via orthology, IEA based on CCL2 (Hsa)
- Ifnl3 (interferon lambda 3): marker via orthology, IEA based on IFNL1 (Hsa)
- Kir3dl2 (killer cell immunoglobulin-like receptor, three domains, long cytoplasmic tail, 2): implicated via orthology, IEA based on KIR3DS1 (Hsa)
- Vdr (vitamin D (1,25-dihydroxyvitamin D3) receptor): implicated via orthology, IEA based on VDR (Hsa)
- Ifna6 (interferon alpha 6): implicated via orthology, IEA based on IFNA2 (Hsa)
- Ccl5 (C-C motif chemokine ligand 5): implicated via orthology, IEA based on CCL5 (Hsa) | marker via orthology, IEA based on CCL5 (Hsa)
- Nfkbia (nuclear factor of kappa light polypeptide gene enhancer in B cells inhibitor, alpha): implicated via orthology, IEA based on NFKBIA (Hsa)
- Tert (telomerase reverse transcriptase): implicated via orthology, IEA based on TERT (Hsa)
- Ifnar2 (interferon (alpha and beta) receptor 2): implicated via orthology, IEA based on IFNAR2 (Hsa)
- Cd274 (CD274 antigen): marker via orthology, IEA based on CD274 (Hsa)
- Fasl (Fas ligand): marker via orthology, IEA based on FASLG (Hsa)
- Il33 (interleukin 33): marker via orthology, IEA based on IL33 (Hsa)
- Krt18 (keratin 18): marker via orthology, IEA based on KRT18 (Hsa)
- Mpl (Mpl proto-oncogene, thrombopoietin receptor): marker via orthology, IEA based on MPL (Hsa)
- Ctnnb1 (catenin beta 1): marker via orthology, IEA based on CTNNB1 (Hsa)
- Ifna7 (interferon alpha 7): implicated via orthology, IEA based on IFNA2 (Hsa)
- H2-Ab1 (histocompatibility 2, class II antigen A, beta 1): implicated via orthology, IEA based on HLA-DQB1 (Hsa)
- Ifna4 (interferon alpha 4): implicated via orthology, IEA based on IFNA2 (Hsa)
- Cyp27b1 (cytochrome P450, family 27, subfamily b, polypeptide 1): implicated via orthology, IEA based on CYP27B1 (Hsa)
- Ifna2 (interferon alpha 2): implicated via orthology, IEA based on IFNA2 (Hsa)
- H2-Eb1 (histocompatibility 2, class II antigen E beta): implicated via orthology, IEA based on HLA-DRB1 (Hsa)
- Ifna12 (interferon alpha 12): implicated via orthology, IEA based on IFNA2 (Hsa)
- Plaur (plasminogen activator, urokinase receptor): marker via orthology, IEA based on PLAUR (Hsa)
- Tap1 (transporter 1, ATP-binding cassette, sub-family B (MDR/TAP)): marker via orthology, IEA based on TAP1 (Hsa)
- Samhd1 (SAM domain and HD domain, 1): implicated via orthology, IEA based on SAMHD1 (Hsa)
- Foxp3 (forkhead box P3): marker via orthology, IEA based on FOXP3 (Hsa)
- Il27 (interleukin 27): marker via orthology, IEA based on IL27 (Hsa)
- Prdm1 (PR domain containing 1, with ZNF domain): marker via orthology, IEA based on PRDM1 (Hsa)
- Ccl12 (C-C motif chemokine ligand 12): marker via orthology, IEA based on CCL2 (Hsa)
- Ifng (interferon gamma): marker via orthology, IEA based on IFNG (Hsa)
- Ctla4 (cytotoxic T-lymphocyte-associated protein 4): implicated via orthology, IEA based on CTLA4 (Hsa)
- Ifna5 (interferon alpha 5): implicated via orthology, IEA based on IFNA2 (Hsa)
- Prex2 (phosphatidylinositol-3,4,5-trisphosphate-dependent Rac exchange factor 2): marker via orthology, IEA based on PREX2 (Hsa)
- C2 (complement C2): implicated via orthology, IEA based on C2 (Rno)
- Ifna1 (interferon alpha 1): implicated via orthology, IEA based on IFNA2 (Hsa)
- Cxcl10 (C-X-C motif chemokine ligand 10): implicated via orthology, IEA based on CXCL10 (Hsa) | marker via orthology, IEA based on CXCL10 (Hsa)
- Ccl4 (C-C motif chemokine ligand 4): marker via orthology, IEA based on CCL4 (Hsa)
- Sting1 (stimulator of interferon response cGAMP interactor 1): implicated via orthology, IEA based on STING1 (Hsa)
- Ccr3 (C-C motif chemokine receptor 3): marker via orthology, IEA based on CCR3 (Hsa)
- Il10 (interleukin 10): implicated via orthology, IEA based on IL10 (Hsa)
- Apoa1 (apolipoprotein A-I): marker via orthology, IEA based on APOA1 (Hsa)
- Ppp1r15a (protein phosphatase 1, regulatory subunit 15A): marker via orthology, IEA based on PPP1R15A (Hsa)
- Eif2ak3 (eukaryotic translation initiation factor 2 alpha kinase 3): marker via orthology, IEA based on EIF2AK3 (Hsa)
- Itih4 (inter alpha-trypsin inhibitor, heavy chain 4): marker via orthology, IEA based on ITIH4 (Hsa)
- H2-Eb2 (histocompatibility 2, class II antigen E beta2): implicated via orthology, IEA based on HLA-DRB1 (Hsa)
- Il2 (interleukin 2): implicated via orthology, IEA based on IL2 (Hsa) | marker via orthology, IEA based on IL2 (Hsa)
- Tnf (tumor necrosis factor): implicated via orthology, IEA based on TNF (Hsa)
- Il21 (interleukin 21): implicated via orthology, IEA based on IL21 (Hsa) | marker via orthology, IEA based on IL21 (Hsa)
- Zfhx3 (zinc finger homeobox 3): marker via orthology, IEA based on ZFHX3 (Hsa)
- H2-Aa (histocompatibility 2, class II antigen A, alpha): implicated via orthology, IEA based on HLA-DQA1 (Hsa)
- Pdcd1 (programmed cell death 1): implicated via orthology, IEA based on PDCD1 (Hsa)
- Mir122 (microRNA 122): marker via orthology, IEA based on MIR122 (Hsa)
- Apoe (apolipoprotein E): implicated via orthology, IEA based on APOE (Hsa)
- Kir3dl1 (killer cell immunoglobulin-like receptor, three domains, long cytoplasmic tail, 1): implicated via orthology, IEA based on KIR3DS1 (Hsa)
- Mthfr (methylenetetrahydrofolate reductase): implicated via orthology, IEA based on MTHFR (Hsa)
- Gpt (glutamic pyruvic transaminase, soluble): marker via orthology, IEA based on GPT (Hsa)
- Stat4 (signal transducer and activator of transcription 4): implicated via orthology, IEA based on STAT4 (Hsa)
- Ido1 (indoleamine 2,3-dioxygenase 1): marker via orthology, IEA based on IDO1 (Hsa)
- Ifnab (interferon alpha B): implicated via orthology, IEA based on IFNA2 (Hsa)
- Ifna9 (interferon alpha 9): implicated via orthology, IEA based on IFNA2 (Hsa)
- Cemip2 (cell migration inducing hyaluronidase 2): implicated via orthology, IEA based on CEMIP2 (Hsa)
- Il12b (interleukin 12b): implicated via orthology, IEA based on IL12B (Hsa)
- Cd163 (CD163 antigen): marker via orthology, IEA based on CD163 (Hsa)
- Cd1d2 (CD1d2 antigen): marker via orthology, IEA based on CD1D (Hsa)
- Ifna13 (interferon alpha 13): implicated via orthology, IEA based on IFNA2 (Hsa)
- Tlr2 (toll-like receptor 2): marker via orthology, IEA based on TLR2 (Hsa)
- Ccr5 (C-C motif chemokine receptor 5): implicated via orthology, IEA based on CCR5 (Hsa)
- Dock8 (dedicator of cytokinesis 8): implicated via orthology, IEA based on DOCK8 (Hsa)
- Tnfaip3 (tumor necrosis factor, alpha-induced protein 3): implicated via orthology, IEA based on TNFAIP3 (Hsa)
- Adar (adenosine deaminase, RNA-specific): implicated via orthology, IEA based on ADAR (Hsa)
- Eif2ak2 (eukaryotic translation initiation factor 2-alpha kinase 2): implicated via orthology, IEA based on EIF2AK2 (Hsa)
- Il6 (interleukin 6): implicated via orthology, IEA based on IL6 (Hsa)
- Trem1 (triggering receptor expressed on myeloid cells 1): marker via orthology, IEA based on TREM1 (Hsa)
- Ifna11 (interferon alpha 11): implicated via orthology, IEA based on IFNA2 (Hsa)
- Map4k4 (mitogen-activated protein kinase kinase kinase kinase 4): marker via orthology, IEA based on MAP4K4 (Hsa)
- Xrcc1 (X-ray repair complementing 1): implicated via orthology, IEA based on XRCC1 (Hsa)
- Il4 (interleukin 4): implicated via orthology, IEA based on IL4 (Hsa)
- Fas (Fas cell surface death receptor): marker via orthology, IEA based on FAS (Hsa)
- Keap1 (kelch-like ECH-associated protein 1): marker via orthology, IEA based on KEAP1 (Hsa)
- Stat2 (signal transducer and activator of transcription 2): marker via orthology, IEA based on STAT2 (Hsa)
- Ifna16 (interferon alpha 16): implicated via orthology, IEA based on IFNA2 (Hsa)
- Tgfb1 (transforming growth factor, beta 1): implicated via orthology, IEA based on TGFB1 (Hsa)
- Ugt1a6a (UDP glucuronosyltransferase 1 family, polypeptide A6A): implicated via orthology, IEA based on UGT1A6 (Hsa)
- Ccnd2 (cyclin D2): implicated via orthology, IEA based on CCND2 (Hsa) | marker via orthology, IEA based on CCND2 (Hsa)
- Ifna15 (interferon alpha 15): implicated via orthology, IEA based on IFNA2 (Hsa)
- Ncr1 (natural cytotoxicity triggering receptor 1): marker via orthology, IEA based on NCR1 (Hsa)
- Zc3h12a (zinc finger CCCH type containing 12A): implicated via orthology, IEA based on ZC3H12A (Hsa)
- Ugt1a6b (UDP glucuronosyltransferase 1 family, polypeptide A6B): implicated via orthology, IEA based on UGT1A6 (Hsa)
- Ca9 (carbonic anhydrase 9): implicated via orthology, IEA based on CA9 (Hsa)
- Ifngr1 (interferon gamma receptor 1): implicated via orthology, IEA based on IFNGR1 (Hsa)
- Mir155 (microRNA 155): marker via orthology, IEA based on MIR155 (Hsa)
- Il10rb (interleukin 10 receptor, beta): implicated via orthology, IEA based on IL10RB (Hsa)
- Tlr9 (toll-like receptor 9): marker via orthology, IEA based on TLR9 (Hsa) | implicated via orthology, IEA based on TLR9 (Hsa)
- Il18 (interleukin 18): implicated via orthology, IEA based on IL18 (Hsa)
- Jak1 (Janus kinase 1): implicated via orthology, IEA based on JAK1 (Hsa)
- Myd88 (myeloid differentiation primary response gene 88): marker via orthology, IEA based on MYD88 (Hsa)

Disease: hepatitis B
A viral hepatitis that results in inflammation located in liver, has material basis in Hepatitis B virus (Orthohepadnavirus hominoidei), which is transmitted by sexual contact, blood transfusions, or fomites like needles or syringes. The infection has symptom fever, fatigue, loss of appetite, nausea, vomiting, abdominal pain, clay-colored bowel movements, joint pain, and jaundice.
Identifier: DOID:2043
Synonyms: hepatitis B infection; hepatitis B virus infection
Parent terms: is a Hepadnaviridae Infections; is a Human Viral Hepatitis
